# GO0030175 filopodium

Organism: Homo sapiens
Source: miEAA, miRWalk GO mature

microRNAs (82):
- hsa-miR-1229-3p
- hsa-miR-122-5p
- hsa-miR-1224-5p
- hsa-miR-363-3p
- hsa-miR-218-5p
- hsa-miR-145-5p
- hsa-miR-375-3p
- hsa-miR-29c-3p
- hsa-miR-1-3p
- hsa-miR-1180-3p
- hsa-miR-331-3p
- hsa-miR-224-5p
- hsa-miR-195-5p
- hsa-miR-7-5p
- hsa-miR-185-5p
- hsa-miR-378a-5p
- hsa-miR-142-3p
- hsa-miR-423-5p
- hsa-miR-17-3p
- hsa-miR-21-5p
- hsa-miR-374b-5p
- hsa-miR-608
- hsa-miR-149-5p
- hsa-miR-615-3p
- hsa-miR-29b-3p
- hsa-miR-216a-5p
- hsa-miR-31-5p
- hsa-miR-18a-5p
- hsa-miR-193b-3p
- hsa-miR-126-3p
- hsa-miR-26a-5p
- hsa-miR-133a-3p
- hsa-let-7b-5p
- hsa-miR-324-5p
- hsa-miR-221-3p
- hsa-miR-148b-3p
- hsa-miR-23b-3p
- hsa-miR-30a-5p
- hsa-miR-124-3p
- hsa-miR-222-3p
- hsa-miR-27a-3p
- hsa-miR-93-3p
- hsa-miR-204-5p
- hsa-miR-17-5p
- hsa-miR-10a-5p
- hsa-miR-155-5p
- hsa-miR-335-5p
- hsa-miR-455-3p
- hsa-miR-181a-5p
- hsa-miR-34a-5p
- hsa-miR-103a-3p
- hsa-miR-29a-3p
- hsa-miR-15b-5p
- hsa-miR-200a-3p
- hsa-miR-32-5p
- hsa-miR-328-3p
- hsa-miR-26b-5p
- hsa-miR-183-5p
- hsa-mir-31
- hsa-miR-505-3p
- hsa-miR-191-5p
- hsa-miR-143-3p
- hsa-miR-215-5p
- hsa-miR-342-3p
- hsa-miR-196a-5p
- hsa-miR-23a-3p
- hsa-miR-30c-5p
- hsa-miR-137-3p
- hsa-miR-484
- hsa-miR-877-3p
- hsa-let-7e-5p
- hsa-miR-200c-3p
- hsa-miR-18a-3p
- hsa-miR-106b-5p
- hsa-miR-186-5p
- hsa-miR-192-5p
- hsa-miR-133b
- hsa-miR-330-3p
- hsa-miR-25-3p
- hsa-miR-296-3p
- hsa-miR-92a-3p
- hsa-miR-16-5p
